anion binding
Mus musculus, miEAA, miRPathDB GO Molecular function mature

microRNAs (3):
- mmu-miR-1948-3p
- mmu-miR-151-5p
- mmu-miR-1905
